postural
Homo sapiens, Harmonizome dataset GeneRIF Biological Term Annotations

Set type: biological term
Association: gene-biological term associations from literature-supported statements describing functions of genes
Measurement: association by literature curation

Genes (17):
ABCB1, ABCC9, ACE2, ADRB2, AGTR1, CYP11B2, DRD2, FGF14, FHL1, FMR1, KCNJ8, LRRK2, MTHFR, NOS1, NOS3, NRXN1, SLC6A2
